GOBP_OTIC_VESICLE_FORMATION
Homo sapiens, MSigDB 2026.2.Hs, GO biological process

otic vesicle formation

Exact source: GO:0030916

Members (5):
PROX1, CEP290, FGFR2, TCAP, SOX9
